positive regulation of immune complex clearance by monocytes and macrophages
Macaca mulatta, Gene Ontology annotations

Any process that increases the rate, frequency, or extent of the process of immune complex clearance by monocytes or macrophages.

Identifier: GO:0090265
Parent terms: is a positive regulation of immune effector process; is a regulation of immune complex clearance by monocytes and macrophages
Regulates: positively regulates immune complex clearance by monocytes and macrophages
Aspect: biological process
Evidence codes: IEA electronic annotation

Genes annotated directly (2):
- PLA2G5 (phospholipase A2 group V): involved in, IEA
- CCR2 (C-C motif chemokine receptor 2): involved in, IEA
